GO term: methyltransferase activity
Species: Saccharomyces cerevisiae S288C
Database: Gene Ontology annotations
Description: Catalysis of the transfer of a methyl group to an acceptor molecule.
Identifier: GO:0008168
Parent terms: is a transferase activity, transferring one-carbon groups
Child terms with annotated genes: C-methyltransferase activity (6); N-methyltransferase activity (45); O-methyltransferase activity (7); S-methyltransferase activity (4); RNA methyltransferase activity (36); protein methyltransferase activity (41); S-adenosylmethionine-dependent methyltransferase activity (82); 5,10-methylenetetrahydrofolate-dependent methyltransferase activity (1)
Aspect: molecular function
Evidence codes: IBA biological aspect of ancestor; IDA direct assay; IEA electronic annotation; IMP mutant phenotype; ISS sequence or structural similarity

Genes annotated directly (5):
- CRG1 (S-adenosylmethionine-dependent methyltransferase): enables, IMP PMID:22028670
- UPA1 (putative methyltransferase): enables, ISS PMID:21858014; ISS PMID:22650761
- TRM11 (tRNA (guanine-N2-)-methyltransferase): enables, IEA; IBA
- UPA2 (putative methyltransferase): enables, ISS PMID:21858014; ISS PMID:22650761
- OMS1 (putative RNA methyltransferase): enables, IBA

Genes annotated directly: enables, IEA (30):
- NOP2 (rRNA (cytosine-C5-)-methyltransferase NOP2)
- COQ5 (2-hexaprenyl-6-methoxy-1,4-benzoquinone methyltransferase)
- RRP8 (25S rRNA (adenine645-N1)-methyltransferase)
- MRM1 (Mrm1p)
- RCM1 (rRNA (cytosine-C5-)-methyltransferase RCM1)
- CTM1 (cytochrome c lysine N-methyltransferase)
- TAE1 (N-terminal protein methyltransferase)
- MRM2 (21S rRNA (uridine2791-2'-O) methyltransferase)
- TRM13 (tRNA:m4X modification enzyme)
- ERG6 (sterol 24-C-methyltransferase)
- SPB1 (27S pre-rRNA (guanosine2922-2'-O)-methyltransferase)
- EFM4 (Efm4p)
- TRM7 (tRNA methyltransferase TRM7)
- NOP1 (rRNA methyltransferase NOP1)
- TGS1 (RNA methyltransferase)
- TRM10 (tRNA (guanine(9)-N(1))-methyltransferase)
- MTQ1 (S-adenosylmethionine-dependent methyltransferase)
- SFM1 (protein-arginine N-methyltransferase SFM1)
- MET1 (uroporphyrinogen-III C-methyltransferase)
- EFM5 (protein-lysine N-methyltransferase)
- RSM22 (tRNA methyltransferase RSM22)
- NCL1 (tRNA (cytosine-C5-)-methyltransferase)
- MTQ2 (S-adenosylmethionine-dependent methyltransferase)
- PPM2 (tRNA methyltransferase PPM2)
- SET2 (histone methyltransferase SET2)
- DPH5 (diphthine synthase)
- SET1 (histone methyltransferase SET1)
- MHT1 (S-adenosylmethionine-homocysteine S-methyltransferase MHT1)
- PPM1 (leucine carboxy methyltransferase)
- TRM44 (tRNA (uracil) methyltransferase)

Shown not to apply (1):
- SET4 (Set4p): enables, IDA PMID:30082318

Further genes annotated to more specific terms (57):
ABD1, ABP140, BMT2, BMT5, BMT6, BRE2, BUD23, CDC21, CHO2, COQ3, DIM1, DOT1, EFM1, EFM2, EFM3, EFM6, EMG1, GCD10, GCD14, HMT1, HPM1, HSL7, IME4, MET6, MGT1,
NNT1, OPI3, RKM1, RKM2, RKM3, RKM4, RKM5, RMT2, SAM4, SDC1, SET5, SET6, SHG1, SPP1, STE14, SWD1, SWD2, SWD3, TMT1, TRM1, TRM112, TRM12, TRM2, TRM3, TRM5,
TRM8, TRM9, TYW3, YKL162C, YMR209C, YMR265C, YNL092W
